# microtubule severing ATPase activity

Organism: Homo sapiens
Source: Gene Ontology annotations
Aspect: molecular function
Evidence codes: EXP inferred from experiment; IBA biological aspect of ancestor; IDA direct assay; IEA electronic annotation; NAS non-traceable author statement; TAS traceable author statement

Catalysis of the reaction: ATP + H2O = ADP + phosphate. Catalysis of the severing of a microtubule at a specific spot along its length, coupled to the hydrolysis of ATP.

Genes annotated directly (4):
- KATNA1 (katanin catalytic subunit A1): enables, IDA (happens during mitotic interphase) PMID:10751153; IEA; IBA
- KATNAL1 (katanin catalytic subunit A1 like 1): enables, IDA PMID:26929214; IEA; IBA
- KATNAL2 (katanin catalytic subunit A1 like 2): enables, IEA
- SPAST (spastin): enables, IDA PMID:15716377; IDA PMID:16219033; EXP PMID:16815977; IDA PMID:17389232; 7 more

Genes annotated directly: enables, IBA (5):
FIGN, DRC11L, FIGNL1, FIGNL2, DRC11

Complexes and other annotated entities (6):
- Katanin complex, KATNAL2-KATNBL1 variant: enables, NAS PMID:28436967
- Katanin complex, KATNAL1-KATNB1 variant: enables, NAS PMID:28436967
- Katanin complex, KATNA1-KATNB1 variant: enables, NAS PMID:28436967
- Katanin complex, KATNAL2-KATNB1 variant: enables, NAS PMID:28436967
- Katanin complex, KATNAL1-KATNBL1 variant: enables, NAS PMID:28436967
- Katanin complex, KATNA1-KATNBL1 variant: enables, NAS PMID:28436967

Identifier: GO:0008568
Synonyms: ATP phosphohydrolase (tubulin-dimerizing); microtubule-severing ATPase activity
Parent terms: is a polypeptide conformation or assembly isomerase activity; is a catalytic activity, acting on a protein; is a ATP-dependent activity; is a microtubule destabilizing activity
